Organism: Homo sapiens
Source: ChEA3 tissue library, fibroblast
Content: genes co-expressed with the factor in samples of this tissue

Co-expressed genes (300):
MATR3, BIRC6, RANBP2, DICER1, CEP85L, PHF3, NRSN1, KIDINS220, UBR5, BCL2L1, MED13, RLIM, APC, SF3B1, KIF5C, HERC1, XPR1, CLASP2, RALGAPA1, KDM5B, BLTP1, KRTAP5-2, ZFR, FEM1B, LMTK2,
MGA, RORA, CRY2, RMND5A, SCAF8, PPM1L, CHD8, SBF2, CLTC, ZDBF2, DCLK1, CSRNP3, TCF20, GRM5, DDX6, CEP350, HECTD1, IGF1, PIK3R1, PCDHAC1, TTBK1, RRM2B, DUSP8, MYT1L, LRBA,
WDFY3, GTPBP1, GPRIN3, HLF, TET2, BRAF, KIF1A, PANK3, SPG11, KIF1B, SPTBN1, RRAGD, DUSP26, ANKRD17, CAND1, TAOK1, ZNF609, MIER3, NCAM2, RABEP1, YTHDC1, SCAMP5, BTAF1, PEG10, FAT3,
WAC, RC3H2, MIA3, MTCL3, ZC3H6, ZBTB37, AC012078.2, RARB, RUFY3, ARFGEF1, SNAP25, AEN, KLHL11, ZNF776, NAP1L2, ALMS1, RBM15, ATF7IP, SECISBP2L, AFF4, NCOA1, ASH1L, ROBO1, BRSK1, FOXK1,
DST, TMOD2, EFNA3, ZNF91, ATP8A1, PCM1, ITPR1, BRWD1, PCSK1N, CERS6, CLCN4, AKAP11, SFPQ, CELF1, FBXW7, NRXN2, CNTN1, FBXL21P, SEPTIN3, VPS13D, CEP120, MYCBP2, DOCK3, STRN, EIF4B,
RALGAPB, PUM1, DDX17, RIMBP2, NBEA, KMT2A, MAP3K10, NSD1, KMT2C, MTOR, HOMER1, USP32, SNAP91, R3HDM2P1, NBAS, SMCHD1, CYFIP2, SLC23A2, SYNE1, CAMK4, HIVEP2, FBXO21, CTNNB1, DTX3, SP4,
NRIP1, COL25A1, UBC, RRN3, LMTK3, HNRNPC, GIGYF2, HELZ, JMY, ABCD2, AP1G1, BDP1, NUFIP2, ZNF274, TRIM9, ARHGAP5, RGPD8, APPL1, GOLGA2P7, KBTBD11, AVL9, RGPD5, DYRK1A, DDX24, DMXL1,
LNPEP, FAM171A2, STMN4, SYT1, REPS1, GRK3, LIN7A, PODXL2, ADGRL1, EXOC4, AZIN1, SACS, PPP4R2, NUP98, ZMYM2, ADGRB3, VPS13C, SLAIN1, DHRS3, AKAP8L, CDS1, PPARGC1A, UBR1, UTRN, ENHO,
SLC8A3, REV3L, DYRK2, GASK1B, MRPS30, APBB1, ATF4, FAM131B, BMF, RPRD1A, ITM2A, PSD3, SCRT1, RB1CC1, CA11, MIB1, CHD6, DLX1, GUCY1A2, DYNC1H1, SMCR8, FBXW11, PTPN4, SETX, KDM5C,
TPR, TXLNB, GPBP1, HNRNPU, ATAD2B, DHX9, ANK2, RBM12, PCLO, CRKL, HSPA4L, PRKDC, ARHGAP12, TULP4, ARHGEF12, RNF169, BCLAF1, CHD4, IRF2BP1, USP9X, PIKFYVE, BRSK2, LATS1, HIPK3, TNKS,
SBF1, CHST11, LRP1B, MPDZ, SMARCA5, SUSD4, OGA, BRINP1, ZNF460, ZBTB21, ADNP2, TRAPPC8, HEATR5B, U2SURP, CDS2, TASOR2, SLF2, AHCTF1, HECTD4, DLX2, PDE4D, AMBRA1, LRRC4B, PLCG2, RAPGEF4,
TLK2, CPEB4, FAT1, CCNL2P1, DNM3, CDR1, DUX4L8, ZNF24, MYO1B, DIP2B, SYP, PPFIA3, HIPK1, SESN3, ARHGAP20, PRICKLE2, ATM, PPFIA2, HS6ST3, SPTAN1, RP3-403A15.5, ADAM22, UBE3A, CTDSPL2, NSD3

Transcription factor: RLF (RLF zinc finger)
